cyclin-dependent protein serine/threonine kinase regulator activity
Macaca mulatta, Gene Ontology annotations

Modulates the activity of a cyclin-dependent protein serine/threonine kinase, enzymes of the protein kinase family that are regulated through association with cyclins and other proteins.

Identifier: GO:0016538
Parent terms: is a cyclin-dependent protein kinase regulator activity
Child terms with annotated genes: cyclin-dependent protein serine/threonine kinase inhibitor activity (12); cyclin-dependent protein serine/threonine kinase activator activity (19)
Aspect: molecular function
Evidence codes: IBA biological aspect of ancestor; IEA electronic annotation

Genes annotated directly: enables, IBA; IEA (5):
- CCNA2 (cyclin A2)
- CCNC (cyclin C)
- CCNL2 (cyclin L2)
- CCNE1 (cyclin E1)
- LOC701413

Genes annotated directly: enables, IBA (14):
CCNA1 CCNB3 CCND3 CCNE2 CCNF CCNG1 CCNG2 CCNI CCNI2 CCNJ CCNJL CCNO CNPPD1 F6ZX38

Genes annotated directly: enables, IEA; IBA (6):
CCNB1 CCND1 CCNH CCNL1 CCNB2 CCNQ

Genes annotated directly: enables, IEA (7):
CCNK, CCNT1, CCNT2, CCNY, CKS1B, CKS2, SAP30BP

Further genes annotated to more specific terms (23):
- ANKRD42 (ankyrin repeat domain 42)
- CASP3 (caspase 3)
- CCND2 (cyclin D2)
- CCNYL1 (cyclin Y like 1)
- CDK5R1 (cyclin dependent kinase 5 regulatory subunit 1)
- CDK5R2 (cyclin dependent kinase 5 regulatory subunit 2)
- CDKN1A (cyclin dependent kinase inhibitor 1A)
- CDKN1B (cyclin dependent kinase inhibitor 1B)
- CDKN1C (cyclin dependent kinase inhibitor 1C)
- CDKN2C (cyclin dependent kinase inhibitor 2C)
- CDKN2D (cyclin dependent kinase inhibitor 2D)
- HEXIM1 (HEXIM P-TEFb complex subunit 1)
- HEXIM2 (HEXIM P-TEFb complex subunit 2)
- INCA1 (inhibitor of CDK, cyclin A1 interacting protein 1)
- KAT2B (lysine acetyltransferase 2B)
- LOC114674380 (putative cyclin-Y-like protein 3)
- LOC114674388 (Putative cyclin-Y-like protein 3)
- LOC700258 (cyclin-Y-like protein 2)
- LOC704495
- LOC709988
- LOC715684
- MNAT1 (MNAT1 component of CDK activating kinase)
- TIGAR (TP53 induced glycolysis regulatory phosphatase)
